Organism: Mus musculus
Source: MSigDB 2026.2.Mm, GO biological process

Members (51):
Adamts3, Adgra2, Adgrg1, Angpt1, Cadm4, Ccbe1, Cd63, Dab2ip, Dcn, Dll1, Emilin1, Fam222a, Flt1, Flt4, Foxc1, Gab1, Grem1, Hrg, Hspa12b, Il12a, Il12b, Itga5, Itgb1, Itgb3, Jcad,
Kdr, Myo1c, Nr2f2, Nrp1, Nrp2, Nus1, Pdgfra, Pdgfrb, Pgf, Pik3ca, Pik3cb, Pik3cd, Prox1, Ptp4a3, Rela, Robo1, Sema6a, Smoc2, Spry2, Tcf4, Tspan32, Vegfa, Vegfb, Vegfc, Vegfd,
Vtn

Set: GOBP_VASCULAR_ENDOTHELIAL_GROWTH_FACTOR_SIGNALING_PATHWAY
vascular endothelial growth factor signaling pathway
Exact source: GO:0038084
